Set: REACTOME_GENERATION_OF_SECOND_MESSENGER_MOLECULES
Species: Mus musculus
Database: MSigDB 2026.2.Mm, Reactome pathways
Description: Generation of second messenger molecules
Exact source: R-MMU-202433

Members (27):
Trbv16, Trbc1, Cd247, Cd3d, Pak3, Lcp2, Grap2, Itk, H2-Eb1, Zap70, Pak1, Cd3e, Plcg1, Fyb1, Nck1, Lat, H2-Eb2, Cd4, Lck, H2-Ea, Cd3g, Trav16, Cd101, Trav19, Plcg2,
Trbc2, Pak2
